# neurodevelopmental disorder with motor and language delay, ocular defects, and brain abnormalities

Organism: Xenopus laevis
Source: Alliance of Genome Resources disease annotations
Evidence codes: IEA electronic annotation

An autosomal recessive intellectual developmental disorder that is characterized by the onset of features in infancy or early childhood and that has material basis in homozygous or compound heterozygous mutation in the INTS11 gene on chromosome 1p36.

Associated genes (1):
- ints11.L (integrator complex subunit 11 L homeolog): implicated via orthology, IEA based on INTS11 (Hsa)

Identifier: DOID:0081387
Synonyms: NEDMLOB
Parent terms: is a autosomal recessive intellectual developmental disorder
